microRNA set: GO0002039 p53 binding
Species: Homo sapiens
Database: miEAA, miRWalk GO mature

microRNAs (126):
hsa-let-7a-5p, hsa-let-7b-5p, hsa-let-7c-5p, hsa-let-7e-5p, hsa-let-7g-5p, hsa-miR-1-3p, hsa-miR-100-5p, hsa-miR-106b-5p, hsa-miR-10b-5p, hsa-miR-1180-3p, hsa-miR-122-5p, hsa-miR-1226-3p, hsa-miR-124-3p, hsa-miR-125a-5p, hsa-miR-125b-5p, hsa-miR-127-3p, hsa-miR-128-3p, hsa-miR-1285-3p, hsa-miR-1296-5p, hsa-miR-1301-3p, hsa-miR-130b-3p, hsa-miR-130b-5p, hsa-miR-132-3p, hsa-miR-137-3p, hsa-miR-138-5p,
hsa-miR-140-5p, hsa-miR-143-3p, hsa-miR-145-5p, hsa-miR-149-5p, hsa-miR-150-5p, hsa-miR-151a-3p, hsa-miR-155-5p, hsa-miR-15a-5p, hsa-miR-16-5p, hsa-miR-17-5p, hsa-miR-181a-5p, hsa-miR-181b-5p, hsa-miR-181c-5p, hsa-miR-181d-5p, hsa-miR-182-5p, hsa-miR-186-5p, hsa-miR-18b-5p, hsa-miR-192-5p, hsa-miR-193a-5p, hsa-miR-193b-3p, hsa-miR-194-5p, hsa-miR-196a-5p, hsa-miR-197-3p, hsa-miR-199a-5p, hsa-miR-19b-3p,
hsa-miR-200b-3p, hsa-miR-200c-3p, hsa-miR-203a-3p, hsa-miR-205-5p, hsa-miR-20a-5p, hsa-miR-21-5p, hsa-miR-214-3p, hsa-miR-215-5p, hsa-miR-216a-5p, hsa-miR-217-5p, hsa-miR-221-3p, hsa-miR-222-3p, hsa-miR-23b-3p, hsa-miR-24-3p, hsa-miR-25-3p, hsa-miR-26a-5p, hsa-miR-26b-5p, hsa-miR-27a-3p, hsa-miR-27b-3p, hsa-miR-28-5p, hsa-miR-296-3p, hsa-miR-302b-3p, hsa-miR-30a-3p, hsa-miR-30c-5p, hsa-miR-30d-5p,
hsa-miR-30e-5p, hsa-miR-32-5p, hsa-miR-320a-3p, hsa-miR-320b, hsa-miR-320c, hsa-miR-324-3p, hsa-miR-324-5p, hsa-miR-331-3p, hsa-miR-335-5p, hsa-miR-339-5p, hsa-miR-340-5p, hsa-miR-342-5p, hsa-miR-34a-5p, hsa-miR-361-5p, hsa-miR-374a-5p, hsa-miR-375-3p, hsa-miR-380-5p, hsa-miR-3929, hsa-miR-421, hsa-miR-423-5p, hsa-miR-425-5p, hsa-miR-429, hsa-miR-449a, hsa-miR-449b-5p, hsa-miR-454-3p,
hsa-miR-455-3p, hsa-miR-484, hsa-miR-485-5p, hsa-miR-500a-5p, hsa-miR-502-5p, hsa-miR-504-5p, hsa-miR-505-3p, hsa-miR-505-5p, hsa-miR-590-3p, hsa-miR-605-5p, hsa-miR-608, hsa-miR-612, hsa-miR-615-3p, hsa-miR-652-3p, hsa-miR-7-5p, hsa-miR-744-5p, hsa-miR-769-3p, hsa-miR-769-5p, hsa-miR-877-3p, hsa-miR-877-5p, hsa-miR-9-5p, hsa-miR-92a-3p, hsa-miR-93-5p, hsa-miR-935, hsa-miR-98-5p,
hsa-miR-99a-5p
